Organism: Homo sapiens
Source: Enrichr library Orphanet Augmented 2021
Set type: genes associated with a disease
Resource: http://www.orphadata.org/

Genes (102):
- HAGH (hydroxyacylglutathione hydrolase)
- AHSG (alpha 2-HS glycoprotein)
- SERPINA7 (serpin family A member 7)
- HPN (hepsin)
- SLC25A42 (solute carrier family 25 member 42)
- WDR13 (WD repeat domain 13)
- SFXN5 (sideroflexin 5)
- SLC22A9 (solute carrier family 22 member 9)
- APOA5 (apolipoprotein A5)
- SLC66A2 (solute carrier family 66 member 2)
- SLC22A7 (solute carrier family 22 member 7)
- ABCG8 (ATP binding cassette subfamily G member 8)
- PRODH2 (proline dehydrogenase 2)
- SLC6A12 (solute carrier family 6 member 12)
- F11 (coagulation factor XI)
- AIFM3 (AIF family member 3)
- FAAH (fatty acid amide hydrolase)
- PROC (protein C, inactivator of coagulation factors Va and VIIIa)
- BAIAP3 (BAI1 associated protein 3)
- SAA4 (serum amyloid A4, constitutive)
- ASGR2 (asialoglycoprotein receptor 2)
- CNDP1 (carnosine dipeptidase 1)
- APOH (apolipoprotein H)
- ORM2 (orosomucoid 2)
- ABAT (4-aminobutyrate aminotransferase)
- ASGR1 (asialoglycoprotein receptor 1)
- SERPINF2 (serpin family F member 2)
- TAT (tyrosine aminotransferase)
- SERPINC1 (serpin family C member 1)
- ETFB (electron transfer flavoprotein subunit beta)
- ACAA1 (acetyl-CoA acyltransferase 1)
- PNKD (PNKD metallo-beta-lactamase domain containing)
- LCN12 (lipocalin 12)
- KLC4 (kinesin light chain 4)
- SLC27A5 (solute carrier family 27 member 5)
- MLXIPL (MLX interacting protein like)
- ITIH3 (inter-alpha-trypsin inhibitor heavy chain 3)
- UGT2B4 (UDP glucuronosyltransferase family 2 member B4)
- ALB (albumin)
- ORM1 (orosomucoid 1)
- SERPINA4 (serpin family A member 4)
- HDAC6 (histone deacetylase 6)
- FGL1 (fibrinogen like 1)
- WBP2 (WW domain binding protein 2)
- NDRG2 (NDRG family member 2)
- ITIH1 (inter-alpha-trypsin inhibitor heavy chain 1)
- C8B (complement C8 beta chain)
- HRG (histidine rich glycoprotein)
- SLC17A2 (solute carrier family 17 member 2)
- DAO (D-amino acid oxidase)
- TTR (transthyretin)
- TFR2 (transferrin receptor 2)
- ITIH2 (inter-alpha-trypsin inhibitor heavy chain 2)
- SERPINA11 (serpin family A member 11)
- PIPOX (pipecolic acid and sarcosine oxidase)
- HP (haptoglobin)
- ASPDH (aspartate dehydrogenase domain containing)
- SULT1A1 (sulfotransferase family 1A member 1)
- SLC6A1 (solute carrier family 6 member 1)
- FGA (fibrinogen alpha chain)
- RGN (regucalcin)
- F2 (coagulation factor II, thrombin)
- SLC22A10 (solute carrier family 22 member 10 (gene/pseudogene))
- SLC25A47 (solute carrier family 25 member 47)
- ATP2B2 (ATPase plasma membrane Ca2+ transporting 2)
- UROC1 (urocanate hydratase 1)
- AMT (aminomethyltransferase)
- ETNPPL (ethanolamine-phosphate phospho-lyase)
- ALDH1L1 (aldehyde dehydrogenase 1 family member L1)
- AGXT (alanine--glyoxylate aminotransferase)
- FBXO44 (F-box protein 44)
- SLC38A3 (solute carrier family 38 member 3)
- A1BG (alpha-1-B glycoprotein)
- FTCD (formimidoyltransferase cyclodeaminase)
- TOLLIP (toll interacting protein)
- DCAF11 (DDB1 and CUL4 associated factor 11)
- C8A (complement C8 alpha chain)
- SLC1A2 (solute carrier family 1 member 2)
- PAH (phenylalanine hydroxylase)
- UGT2B10 (UDP glucuronosyltransferase family 2 member B10)
- PLIN5 (perilipin 5)
- APOA2 (apolipoprotein A2)
- G6PC1 (glucose-6-phosphatase catalytic subunit 1)
- FN3K (fructosamine 3 kinase)
- LHPP (phospholysine phosphohistidine inorganic pyrophosphate phosphatase)
- F7 (coagulation factor VII)
- HPR (haptoglobin-related protein)
- APOA1 (apolipoprotein A1)
- TF (transferrin)
- HAMP (hepcidin antimicrobial peptide)
- APOC3 (apolipoprotein C3)
- MBL2 (mannose binding lectin 2)
- RUNDC3A (RUN domain containing 3A)
- ZNF444 (zinc finger protein 444)
- KNG1 (kininogen 1)
- SULT2A1 (sulfotransferase family 2A member 1)
- ROGDI (rogdi atypical leucine zipper)
- MPPED1 (metallophosphoesterase domain containing 1)
- CHST13 (carbohydrate sulfotransferase 13)
- SLC13A5 (solute carrier family 13 member 5)
- HGFAC (HGF activator)
- RAB11FIP4 (RAB11 family interacting protein 4)

Gene list: Amelocerebrohypohidrotic syndrome ORPHA:1946
